Gene set: PGK1
Species: Homo sapiens
Database: Harmonizome dataset Pathway Commons Protein-Protein Interactions
Description: phosphoglycerate kinase 1. The protein encoded by this gene is a glycolytic enzyme that catalyzes the conversion of 1,3-diphosphoglycerate to 3-phosphoglycerate. The encoded protein may also act as a cofactor for polymerase alpha. Additionally, this protein is secreted by tumor cells where it participates in angiogenesis by functioning to reduce disulfide bonds in the serine protease, plasmin, which consequently leads to the release of the tumor blood vessel inhibitor angiostatin. The encoded protein has been identified as a moonlighting protein based on its ability to perform mechanistically distinct functions. Deficiency of the enzyme is associated with a wide range of clinical phenotypes hemolytic anemia and neurological impairment. Pseudogenes of this gene have been defined on chromosomes 19, 21 and the X chromosome. [provided by RefSeq, Jan 2014] (NCBI Entrez Gene Database, 5230)
Link: http://www.ncbi.nlm.nih.gov/gene/5230
Set type: interacting protein
Association: protein-protein associations from low-throughput or high-throughput protein-protein interaction data
Measurement: association by data aggregation

Genes (1233):
SNRPD3 HDAC6 DHX29 FLNC DDX18 KRT76 SCRIB AP2A2 DTD1 YWHAB VASP PCBP3 APMAP PPL RPS4X PRKCB COPG1 PPP3R1 PGM1 CPLX1 NSMAF RBMX CELF2 BTF3 ATIC
STOM C11orf68 PSMC3 ASB9 BZW2 CDK4 S100A16 EIF5AL1 VTN ARF1 DCAF1 OXSR1 WARS1 HNRNPA3 XPO1 PICALM TMED10 TPM1 BRIX1 PSMB6 HSPA4 CLTC TUBA4B RPS23 ASS1
NUCLEOLIN CYP2C8 KANK2 GSN DHX15 SET HNRNPH1 ACADVL HNRNPA1L2 SUB1 TRAP1 SYN2 SEC23A SLC25A1 OLA1 CAPZB UGDH KPNB1 PEBP1 WDR77 BPNT1 EZR SFXN1 CPSF6 PDIA3
DGAT2L7P SDHA GSTK1 SGPL1 ACTB PRKAG1 FLCN PPP1CB SNRPD2 PFAS CCNB2 SEC22B ACAD9 MISP P4HB H2BC13 CALML5 NAT10 EEF2 PIK3CA PLEC SSR4 UQCRC1 ASNS PSMB2
CLNS1A KRT6B PRRC2C TARS1 CDC5L DDOST LAP3 PKMYT1 PLCB3 TFAM HNRNPU KRT13 IGF2BP3 LETM2 ATP5F1A SRI TRA2A MRTO4 CNN2 TNPO2 HSD17B10 CCT5 U2AF2 ZYX POLR2C
SRSF7 LPCAT2 CLTCL1 PPP2R2B HPRT1 SLC25A6 PSAT1 HNRNPA0 TUBB2A LGALS7B KRT9 P3H1 S100A11 RPS6 GALE TUBA4A NME2P1 ANXA8L1 PRKAR2A SMAP2 BASP1 PIK3C2A RPL6 MYG1 PSMB5
CACYBP YWHAH ACTR3 SH3GLB2 ALDH2 IDE CYC1 ENO3 GSTM1 TIAL1 LYAR MYL4 MAPRE1 CNDP2 TFRC SSB H2BC12L CKS2 SUMO4 SAR1A NUP214 NDUFA9 ESPL1 RPL36 VPS13B
RPL3 CLIC5 IMPDH2 NME1 NIF3L1 HMGB2 DDX17 CDC25C HADHA ALDH7A1 CPSF7 HSPG2 RAB5C PFKP RNH1 BCAP31 PSMG1 CBR3 CCT6A IQCB1 SUPT16H NRBF2 FKBP10 U2AF1 TMOD3
EEF1G ADSL STON2 ABCF1 AMPD1 ULK1 STOX2 HRNR CCT8 ATP5MG DLD CAPZA2 GAPVD1 EWSR1 CRKL EIF3M ARF3 S100A10 PMS1 NIPSNAP2 GPC4 PTGES2 ADAR ECPAS RRP12
FERMT2 NAPG HUWE1 AIMP2 SNX24 SH3GLB1 COMT TGM1 NDUFA2 RPL29 TUBB2B TAF15 EIF2S3 FN1 MCM6 PRPF19 PDIA6 TUBB6 PDAP1 NUP88 NCOA7 YTHDF2 QARS EIF4H TUBA1B
MCM5 EEF1D OAT CUL3 SNAP23 CDK2 SIN3A PYGB KRT6A RPS18 TTLL12 IDH2 IGF2BP2 G6PD ZW10 CAPZA1 RPN2 DDX1 HSPH1 DOK1 CCNO UFM1 IQGAP3 GART PSMA1
PPIA PEF1 IDH1 RPL21 PRKD1 DCAF11 OPA1 ERLIN2 SUMO2 PLOD1 RTCB PSMA2 FARSB NAMPT CALU WDR11 TOP1 DDX39B ANP32A ANXA3 MTHFD1 AFDN HK1 ECH1 ITGB4
SF3B1 NAPA HEBP2 PRPS2 SUMO3 ACTA1 CORO1B HSPE1 RAB15 PPIB KRT5 AGO1 SYNE1 TRIM25 RPL23A VDAC3 RPL8 STXBP3 NUP210 VARS1 KRT7 PGD CKM PRPF39 DUT
NIPSNAP1 SNRPD1 AP3D1 EMG1 ATP2A2 SMN2 TPR PSMD2 SAMHD1 SEC61B COPB1 ANXA2 ANXA4 PRXL2A KRT10 EPDR1 GAPDH SERPINB5 ITGA2 PSMC1 RCC1 THBS1 RHOC SNU13 NDUFS3
PPP1R12A PGAM2 SEC23B RSU1 CMBL PRKAB1 SHMT2 VCL TOR1B EIF3K SEC16A HNRNPAB RPL11 ANAPC4 CAP1 ESYT1 ILK PRDX2 PSMA3 PGAM4 EXOSC9 BCKDHA H1-10 CBR1 RAB33B
RPS10 CORO1C APEX1 MDM2 PA2G4 PCK2 HNRNPC NEFM CALM1 BZW1 HNRNPH2 GPI CDC27 LDHA NARS1 EEF1A2 HMGA1 CIRBP LOX SNRPE FOLR1 RCN1 ATF2 LASP1 SLC2A1
NUP205 JUP PSMG2 BUB3 ANK2 RBMXL2 PEA15 UCHL1 RPS2 RSL1D1 CAB39 EPS15 RACK1 RPS17 RPL10L ANAPC7 DIAPH1 RO60 MOV10 SLC5A3 GRPEL1 VPS28 PRKAB2 HSPA8 RPA2
PAICS RTN4 RPL27 GABARAP SF3B3 RPTN PIP ANKFY1 ANAPC2 DCD PKM SFPQ RALY LRRC59 PFDN2 PSMB4 RANBP6 MAP1A SH3BGRL2 COPS5 SLC25A5 CLIC2 PPP1CA MCC KEAP1
RPL14 IGF2BP1 BAG3 CKAP5 RPL13 MAP1LC3A TUBB1 NACA RPL18 PHB2 IGF2R HYOU1 MAD1L1 RPL31 ATG4B S100A4 HBA2 H1-4 SLC3A2 SNRPG AP2B1 RPL30 TIA1 SNRPB PHGDH
SEC24B CAT GLUD1 LTA4H PPID FTSJ3 KYAT3 APOBEC3B TACSTD2 TXN RCBTB1 SERPINB4 GRWD1 TRIM29 SSRP1 HSPA7 LARS1 UBE2L3 CCNA2 ACTN4 ARPC3 AGL RPL10A FLOT1 SF1
CLU PPP2R2D NEDD4 KPNA2 TENM3 CCT7 UBE2M ANXA1 HNRNPDL PDCD10 PCBP1 PSMA6 BAG2 PTGES3 FKBP4 PPA1 AIFM1 ELAVL1 FH ALDOA GLS NAP1L1 TEX10 NPM1 GDI2
CARM1 SRSF6 UFC1 GYS1 HACD3 LDHAL6A DNAJC10 POF1B YTHDC2 CSE1L PSMD13 IGKV1-5 HDAC5 TSR1 ALDH9A1 RAB14 U2SURP MDN1 FLNA UQCRC2 UBA52 KHSRP GMPS RPL15 HMGB1
UBA1 CDK1 RAB1A ACLY PABPC1 QPCT DNAJB1 ARG1 GTF3C4 STIP1 LGALS1 PALM2AKAP2 CYCS SF3A3 EIF4G3 ABAT EEF1A1P5 SQSTM1 XPO5 KRT3 RPL24 PDIA4 NHP2 FNIP1 RCN2
H2AX SPTBN2 GPC6 GABARAPL1 CNTNAP2 POLR1C COXFA4 PTPN1 STBD1 FAU RBBP6 MARCKS SERBP1 XRCC5 DDX5 GEMIN4 ACTG1 ATG7 ACOX1 SNRPC HADHB SSBP1 SNRPF CPVL HIRIP3
HNRNPA2B1 LTV1 IPO7 TK1 TUBB8 HSPB1 DYNLL1 SKP2 UBC CCT3 ESYT2 ATP2A3 KRT18 PRMT5 NUDT1 CCT2 SPRR2B NAP1L4 CDC73 GSTP1 GNB4 RPL19 MDH2 KRT82 NONO
EIF3H DCAF17 DNAJA1 GDI1 IPO5 ILF3 ATP6V1B2 LSM12 SLC25A12 NUDC CTNNB1 ALDH1B1 COPE MRPS28 H1-6 CTTN PRKAA1 DDX21 PPIF DIMT1 HNRNPM ACOT13 SERPINB3 SRSF9 GLUD2
TJP1 DSP PSMD6 HSPA1L CSTB GTPBP4 HSPA9 H2AC1 BAG6 PCBD1 DDB2 ITGA5 RMDN1 WDR45B FAR1 ERP29 UBA5 HTATSF1 TXNDC5 ANP32B DHX30 YBX3 KARS1 RPL4 GLB1
MYL12B RPS9 ACTA2 MAPK13 VPS35 XRCC6 EIF4A3 RAP1B VPS45 PTPN11 NACA4P FASN PCP4 SOD2 RPA1 PTMA CALCOCO2 LMNA LCP1 KBTBD6 CNOT1 MCM2 ACADM IARS2 ACAA1
NSUN2 FBXO2 SARS1 RRBP1 ARL2 GABARAPL2 MSR1 CRISPLD2 LSM2 CKS1B POFUT1 P4HA2 PGAM1 MRPL13 KRT16 SPRR2A KRT6C PKP1 RPS26 HDHD5 ZNFX1 TKT RPN1 RPL35 HNRNPH3
GNAI3 TPM4 YBX1 RAC1 MDH1 FUBP1 TRIM21 CCNB1 TMPO PKLR RPS3A SDHB TXNDC12 GFM1 HDAC1 CLIC1 EIF3A RPL7 RPL5 RPS11 PSMB1 SMCHD1 PRKCSH MRPS6 CPNE1
GFAP MOGS DAB2 WBP2 TUBB4B INPP4B PWP1 LTN1 ALB H4C6 GNAI2 VAPA PDLIM7 RAN SPTBN1 NUP155 HNRNPD KRT31 RPS16 MRPS23 TUBA3C RAP2B MIF FIS1 DES
TPI1 EEF1A1 CLTB DCPH1 ARF4 RBM34 PUS1 NEK9 EIF2S2 KRT1 NCBP1 KRT75 FERMT3 BMP2K PI4KA BOLA2 PARP1 ARF6 TIMM50 RAB11B SRP14 ECHS1 PSMA5 SNRNP40 ST13
MED14 LRBA SUMF2 IGHG1 ABHD10 EEF1B2 MYL6 S100A9 NUP188 ARHGAP1 PDCD6 FKBP1A RAB35 TRIM28 RPL7A ANAPC1 CFL1 QKI SYNCRIP MATR3 H1-2 MYH10 PSMA4 ATP5F1C ACO2
RPL12 FAM91A1 HSPA6 DNM1L EPRS1 HSP90AA2P MPP1 EIF3F ALDH3A2 CYP4Z2P SRM CDKN1C MYH4 SNRNP200 SRSF1 AARS1 PSMC6 AKR1C1 TMEM160 PRKAG2 XRN2 CDKN1B SND1 DSC2 ITGAV
ANXA8 PRDX4 FAM110A PFKL TOR1A SERPINB13 CTPS1 SEC24C COPB2 NHERF1 GTF2I FLOT2 CALR SPECC1 STX4 AMBRA1 ATG3 SFN PDCD6IP TAGLN2 ETFA HNRNPL FYCO1 ANKAR PER1
RAB3C BSG BROX RPSA LDHB RCC2 PRKAA2 FLNB DISC1 PLS3 IRS4 NXF1 GRB10 SLC25A13 VPS26A SKP1 CAPRIN1 RPL13A G3BP1 ARPC4 MYO1C UBD PCP4L1 KRT4 H2AC4
RPLP1 PRKCI TTC9C RPS24 OTUB1 EIF5B ENO2 RBM12 RAB10 GAR1 MAPRE2 CSNK2B RPS8 EXOC4 NECAP2 ANXA5 UBE3B VCP DAZAP1 IQGAP1 GARS1 MRPS34 ERO1A EIF4A1 H2BC21
NSDHL ERC2 AP2A1 SIRT7 MAP1B CTSD UBE2K PRPF8 PABPC4 RDX TLN1 NPEPPS IDI1 TNRC6B MSI2 RAB7A DSG1 HSP90AA1 EIF5A HEXA NUDT3 AHSG NASP YWHAZ PFN1
UBE2N PRDX5 PDLIM5 RPS15 ASPH CDIPT FLG2 TUBB3 CSNK2A1 DDX47 STRAP PABPN1 ATP6V1G2 CRY1 EPN1 PRPH KRT14 LGALS3BP GOT1 EIF5 HIBCH SRRT RPS3 CD44 ILF2
EIF5A2 TFG KRT19 CRY2 CKB PCNA APOBEC3C NEXN SUPT5H SVIL SEC24A DDB1 HNRNPUL1 PER2 CDK5 F7 PELP1 COPA RAE1 SLC25A3 GNB1 EPB41 RPL22 PIK3R2 CAD
KIDINS220 ISG15 VAT1 SIPA1 PPP2R1A C18orf32 RPS20 DLAT RTRAF PRPF38B PRDX1 TUBA1C QDPR NDUFV2 MYH9 PRMT1 WDR1 POLR2A YWHAE SEPTIN2 MYBBP1A CDK17 DNM1 CTNND1 XPOT
PGM2 RUVBL2 AGO2 CTSA COLGALT1 AHCY ANGPT2 KIF24 ATP5PO PRDX6 CANX HSPD1 RPS19 DYNC1H1 RPS7 DSC1 SPATA24 CAND1 IDH3A YWHAQ RPLP2 MYDGF SVOPL KRT17 WDTC1
PSMB3 ACTN1 ALDOC C1QBP HSD17B4 PFN2 PTBP1 LONP1 RPL27A KRT8 EXOC1 IGHM RPS13 LRPPRC PPP2CA VDAC1 PRKDC FAM110B PAFAH1B1 MCM3 OXCT1 TGM2 SPTAN1 VIM TWF2
ATP1A1 YWHAG RAB2B SPRR2E IPO4 RAD21 SNRPA ANXA7 SEPTIN9 DDX39A ACACA MRPL16 AAR2 EFTUD2 NDUFA5 TIMM44 PCBP2 MARK2 HADH NUMA1 RUVBL1 NUDT21 RBM39 DDAH1 UBE2V1
NAXE SNRNP70 PUF60 EMD CEP290 FDFT1 RAB39A DDA1 ITGA11 RAB2A DHX9 IMMT ACTC1 ACTBL2 DDX6 FSCN1 TUBA1A TYMP USP39 AP2M1 RPLP0 GOT2 GEMIN2 SERPINH1 CDC23
ARHGEF1 KRT77 ATG13 LGMN IFT54 TF RAP2C PDCD5 NANS CA2 TCP1 CBX3 ITGB1 RBBP4 H2BC11 GNB2 SRSF5 HSP90AB1 H1-1 MSN NBR1 CKMT1A EPPK1 NAA15 MACF1
NME2 S100A2 ATP5F1B MAG GNAI1 DDX3X DCAF5 RPL28 SUMO1 YES1 TMX1 TPM3 TBC1D2B FEN1 WEE1 PDHB GYG1 SRSF3 HNRNPK DPYSL2 PRDX3 MTA2 GSTO1 RAB11A CCT4
USP15 S100A8 PSMB7 RPS14 PLOD3 PGAM5 RPS5 TUBB KYNU CPS1 PRPF4 H1-5 YAE1 HSP90B1 SQOR ENO1 ESD CS CALB1 PHB1 NOP58 SERPINB2 PSMD1 RBM14 GLRX3
ALYREF KRT2 VAMP2 IGHG2 HSPA1B PSMA7 DRC4 H2AZ2 MYH2 TIMM9 KRT24 PPP1CC MYH14 HNRNPR HIF1A EIF3B HNRNPA1 GANAB AHNAK FUS MAP4 HNRNPF SACK1H PAFAH1B2 HSPA5
VDAC2 PSMD11 GUK1 STXBP1 FOXO3 DAGLB RPS25 ITGA4
